PDE2A (Homo sapiens): relations recorded in MSigDB transcription factor motif sets

PDE2A has its expression controlled by HOXA5; MAZ; NR3C1; POU1F1; TCF3; TFCP2.